Gene set: inward rectifier potassium channel activity
Species: Homo sapiens
Database: Harmonizome dataset GO Molecular Function Annotations 2015
Description: Catalysis of the transmembrane transfer of a potassium ion by an inwardly-rectifying voltage-gated channel. An inwardly rectifying current-voltage relation is one where at any given driving force the inward flow of K+ ions exceeds the outward flow for the opposite driving force. The inward-rectification is due to a voltage-dependent block of the channel pore by a specific ligand or ligands, and as a result the macroscopic conductance depends on the difference between membrane voltage and the K+ equilibrium potential rather than on membrane voltage itself. (Gene Ontology, GO_0005242)
Link: http://amigo.geneontology.org/amigo/term/GO:0005242
Set type: molecular function

Genes (21):
KCNE2 KCNH2 KCNH7 KCNJ1 KCNJ10 KCNJ11 KCNJ12 KCNJ13 KCNJ14 KCNJ15 KCNJ16 KCNJ2 KCNJ3 KCNJ4 KCNJ5 KCNJ6 KCNJ8 KCNJ9 KCNK1 KCNK6 KCNQ5
